Compound: GW3965
Species: Homo sapiens
Database: DSigDB
Evidence: ChEMBL activity

Targets (4):
- EHMT2 (euchromatic histone lysine methyltransferase 2): Potency 17782.8 nM
- NR1H2 (nuclear receptor subfamily 1 group H member 2)
- KAT2A (lysine acetyltransferase 2A): Potency 11220.2 nM
- NR1H3 (nuclear receptor subfamily 1 group H member 3)
